# phosphatidylinositol-3-phosphate binding (GO:0032266)

Organism: Mus musculus
Source: miEAA, GO Annotations indirect mature

microRNAs (80):
mmu-miR-466l-5p, mmu-miR-344e-3p, mmu-miR-204-5p, mmu-miR-669c-3p, mmu-miR-3961, mmu-miR-190a-5p, mmu-miR-324-3p, mmu-miR-344d-3p, mmu-miR-509-5p, mmu-miR-222-3p, mmu-miR-124-3p, mmu-miR-3065-5p, mmu-miR-466d-3p, mmu-miR-26a-5p, mmu-miR-340-5p, mmu-miR-1b-5p, mmu-miR-466n-5p, mmu-miR-466i-5p, mmu-miR-466m-5p, mmu-miR-301a-3p, mmu-miR-466e-3p, mmu-miR-3473c, mmu-miR-466p-3p, mmu-miR-9-5p, mmu-miR-376c-3p,
mmu-miR-149-5p, mmu-miR-1931, mmu-miR-742-3p, mmu-miR-467f, mmu-miR-466j, mmu-miR-758-3p, mmu-miR-1928, mmu-miR-669f-3p, mmu-miR-693-5p, mmu-miR-221-3p, mmu-miR-466m-3p, mmu-miR-19a-3p, mmu-miR-466f-3p, mmu-miR-466b-3p, mmu-miR-590-3p, mmu-miR-130a-3p, mmu-miR-343, mmu-miR-1968-5p, mmu-miR-466o-3p, mmu-miR-5098, mmu-miR-136-5p, mmu-miR-7b-5p, mmu-miR-15a-5p, mmu-miR-130b-3p, mmu-miR-721,
mmu-miR-148b-3p, mmu-miR-19b-3p, mmu-miR-425-5p, mmu-miR-212-3p, mmu-miR-297b-3p, mmu-miR-466d-5p, mmu-miR-743b-3p, mmu-miR-410-3p, mmu-miR-466q, mmu-miR-541-5p, mmu-miR-1903, mmu-miR-152-3p, mmu-miR-669m-5p, mmu-miR-148a-3p, mmu-miR-211-5p, mmu-miR-24-3p, mmu-miR-132-3p, mmu-miR-203-3p, mmu-miR-466k, mmu-miR-30e-5p, mmu-miR-467g, mmu-miR-362-5p, mmu-miR-301b-3p, mmu-miR-3064-3p, mmu-miR-466h-5p,
mmu-miR-466c-3p, mmu-miR-743a-3p, mmu-miR-880-3p, mmu-miR-466a-3p, mmu-miR-223-3p
